GO term: learned vocalization behavior
Species: Rattus norvegicus
Database: Gene Ontology annotations
Description: A vocalization behavior that is the result of learning.
Identifier: GO:0098583
Parent terms: is a vocalization behavior; is a learned vocalization behavior or vocal learning
Aspect: biological process
Evidence codes: IEA electronic annotation; ISO sequence orthology

Genes annotated directly (4):
- LOC100360522 (ribosomal protein P1-like): involved in, IEA
- Neurog1 (neurogenin 1): involved in, IEA; ISO
- Rplp1 (ribosomal protein lateral stalk subunit P1): involved in, IEA
- Tifab (TIFA inhibitor): involved in, ISO
